# Ntrk3

Organism: Mus musculus
Source: miEAA, miRTarBase mature

microRNAs (12):
- mmu-miR-467f
- mmu-miR-669c-3p
- mmu-miR-410-3p
- mmu-miR-6902-3p
- mmu-miR-218-5p
- mmu-miR-7008-3p
- mmu-miR-344d-3p
- mmu-miR-344e-3p
- mmu-miR-466f-3p
- mmu-miR-466q
- mmu-miR-466l-3p
- mmu-miR-7026-3p
